# DLIT_146, allen brain

Organism: Homo sapiens
Source: Human Reference Atlas ASCT+B tables
Organ: allen brain
References: Siletti, Kimberly et al. 2022. "Transcriptomic diversity of cell types across the adult human brain." bioRxiv. https://doi.org/10.1101/2022.10.12.511898; https://doi.org/10.1101/2022.10.12.511898

Gene markers (4):
- ADAMTS16 (ADAM metallopeptidase with thrombospondin type 1 motif 16)
- CBLN2 (cerebellin 2 precursor)
- FBXL21P (F-box and leucine rich repeat protein 21, pseudogene)
- SNTG2 (syntrophin gamma 2)

Located in: gray matter of forebrain
